Relations of Homo sapiens TFAP4 in MSigDB transcription factor motif sets, through Pathway Commons

TFAP4 controls expression of ABHD16A; ABHD4; ABLIM1; ABR; ABTB2; ABTB3; ACTA1; ACTB; ACVR1; ACVR1C; ADGRB2; ADGRL3; ADO; AGBL5; AICDA; AIF1L; AKAP2; AKT2; AKTIP; ALDH1A1; ALK; ALPK2; AMOT; AMPH; ANGEL1.
TFAP4 controls expression of ANGPTL2; ANGPTL7; ANK1; ANK2; ANKRD12; ANP32A; ANXA8; APBA1; APOBEC2; AQP2; ARFIP2; ARHGAP24; ARHGAP45; ARHGAP8; ARHGEF2; ARID1A; ARNT; ASB16; ASB5; ASIC5; ATF7IP; ATOH8; ATP1B4; ATP4A; ATP8A1.
TFAP4 controls expression of ATRNL1; AZIN1; B3GALNT2; BACH1; BAP1; BARX2; BAZ2A; BCL11A; BCL11B; BCL2L2; BEST3; BICRA; BNC2; BRD4; BRINP1; BSCL2; BTBD3; BTF3P11; BTG1; C1orf116; C6orf62; CABP2; CACNA1G; CACNB2; CACNG6.
TFAP4 controls expression of CADM2; CADPS; CAPZA3; CASKIN2; CBFA2T2; CBFA2T3; CBX6; CCAR2; CCDC177; CCDC18; CCDC186; CCDC191; CCL27; CCND2; CCNE2; CD72; CD79B; CDC42SE1; CDH13; CDH6; CDK16; CDK5R2; CDK6; CDKN1B; CELA3A.
TFAP4 controls expression of CELF1; CELF3; CELF4; CFAP65; CHAC1; CHD4; CHD6; CHID1; CHMP4B; CHRD; CHRNG; CIDEC; CITED2; CKM; CLDN15; CLEC14A; CLEC4D; CLIC1; CLIP1; CLPS; CLVS1; CMKLR1; CMTM5; CNIH2; CNNM2.
TFAP4 controls expression of CNTLN; CNTN2; COL11A1; COL4A3; COL4A4; COL7A1; COQ8B; CPEB3; CRB1; CREB3L1; CSDE1; CSF1R; CSMD3; CSRNP3; CTDSP1; CTDSPL; CUL7; DAAM1; DALRD3; DCAF11; DCAF17; DDIT3; DDIT4; DES; DHRS3.
TFAP4 controls expression of DLG2; DLL3; DLL4; DLX1; DMC1; DMD; DNAI1; DNAJA1; DNAJB5; DNAJC14; DOC2A; DOCK4; DPF1; DPH1; DRP2; DUSP7; DVL3; E2F1; EFNA1; EIF4E; EIF4ENIF1; ELF4; ELL2; ELP6; EMILIN3.
TFAP4 controls expression of EMP3; EN1; ENO3; EPHA2; EPHB2; EPN2; EPOR; ERBB3; ERF; ERLIN2; ERN1; ESR1; ESRP2; ESRRA; ETNK2; ETV1; EVX1; EYA1; EYA3; FAM217B; FAM219A; FBXL21P; FBXO24; FBXO40; FGF12.
TFAP4 controls expression of FGF13; FGF16; FGF17; FGF8; FHL3; FILIP1; FKBP3; FLT3LG; FLYWCH1; FMO5; FNDC5; FOSL2; FOXD3; FOXO4; FOXP1; FRAS1; FRMPD1; FZD9; GABPB2; GAS7; GATA1; GATA3; GDPD2; GFI1; GGNBP2.
TFAP4 controls expression of GIGYF2; GNB3; GNG3; GOLGA2P11; GOLM2; GOLPH3L; GPBP1; GPC4; GPM6B; GPR162; GPR21; GPR37L1; GRIK3; GRIN2B; GRIN2D; GRK2; GRK5; GRM7; GSC; GSK3B; GSX1; H1-0; H2AC7; H2BC3; H3C3.
TFAP4 controls expression of H3C4; HAPLN2; HBP1; HDAC4; HES6; HEXIM2; HID1; HIP1; HJV; HMGN2; HOOK1; HOXA10; HOXA11; HOXA3; HOXA6; HOXB5; HOXC12; HOXC4; HPCA; HRC; HS3ST4; HSD11B1; HSD3B7; HSPB6; HYAL2.
TFAP4 controls expression of ID3; IGF1; IGF1R; IKZF2; IL10; IL11; IL17B; IMPDH1; INHA; INPPL1; INSR; IP6K3; IRF2BPL; ISL1; ITGB1BP2; ITPKC; ITPR3; JMJD1C; JPT1; KCNE3; KCNE5; KCNG4; KCNH2; KCNJ2; KCNK5.
TFAP4 controls expression of KCNMA1; KCNMB3; KCNN2; KCNQ4; KCNQ5; KCNS3; KDM2A; KIF3C; KIRREL2; KLF13; KLF15; KLHL40; KLK13; KNCN; KRTCAP2; KSR2; KTN1; LAG3; LBX1; LCK; LGALS1; LIN28A; LINC00482; LINC01138; LLGL2.
TFAP4 controls expression of LMO1; LMO3; LNX1; LOXL4; LRP1; LRRN2; LTBP1; LURAP1L; LZTS2; MAF; MAP3K13; MAP3K3; MAP3K5; MAPK8IP1; MAPRE3; MARCHF5; MASP1; MAST1; MBNL2; MBP; MCAM; MCTP2; MEF2D; METTL8; MID2.
TFAP4 controls expression of MIDEAS; MINDY1; MIR22HG; MIR9-1HG; MIS12; MLIP; MLLT11; MLYCD; MOAP1; MOSPD1; MPPED2; MSS51; MTMR3; MUC15; MYBPH; MYC; MYCBP; MYCLP1; MYCN; MYF5; MYH3; MYL6B; MYLK; MYO18A; MYO1C.
TFAP4 controls expression of MYO7A; NAB2; NADK2; NAGLU; NANOS1; NAV3; NBEA; NCDN; NDNF; NDST2; NDST4; NDUFA4; NDUFB8; NES; NEURL1; NEUROD2; NEUROG3; NEXN-AS1; NFIB; NHLH2; NIPBL; NKX2-1; NOL4; NOSIP; NOTCH1.
TFAP4 controls expression of NPHP4; NPPA; NR1H2; NR5A1; NRDC; NTN3; NUDT3; NUMBL; NUTF2; NXPH1; NXPH3; OAZ2; OBSCN; OLAH; OLFML1; OMA1; OPCML; OR10J1; ORAI3; OTOF; P2RY4; PABPC5; PADI2; PAICS; PAK6.
TFAP4 controls expression of PALM2; PARP8; PAX1; PCBP2; PCBP4; PCDH1; PCDH12; PCSK1; PCSK4; PCYT1B; PDE3A; PDGFB; PDIA3; PDLIM4; PFDN5; PGF; PGGT1B; PHF23; PHF7; PHLDB1; PI4KB; PICALM; PITX2; PITX3; PJA2.
TFAP4 controls expression of PLEC; PLEKHA6; PLPP7; PLXNB3; PNMA1; POLD4; POLR3E; POU4F1; PPARGC1B; PPAT; PPM1J; PPP1R17; PPP1R3D; PPP1R9B; PPP2R5E; PPP3CA; PPP3CB; PPTC7; PRDM8; PREX2; PRICKLE1; PRKACA; PRKCB; PRKCG; PRKCQ.
TFAP4 controls expression of PRMT6; PROK2; PRRG2; PSD; PSIP1; PSMD3; PTCH2; PTH1R; PTK2; PTK7; PTPN7; PTPRS; PTPRT; QTRT2; RAB25; RAB27A; RAB30; RAB3A; RAB5B; RAI1; RAMP2; RAP2C; RAPSN; RARA; RASGEF1A.
TFAP4 controls expression of RASGRF2; RASL10B; RASL12; RBFOX1; RBMS3; REEP1; REEP6; RELCH; RGS12; RGS7; RGS8; RHOBTB2; RHOG; RIN1; RIPOR1; RIT1; RIT2; RNF121; RNF213; RPA3; RPL23AP32; RPS6KB1; RRP36; RSRC1; RTKN.
TFAP4 controls expression of RTL9; RUFY1; RUNX1; RUSC1; RUSC1-AS1; RWDD4; RXRG; S100A8; SALL1; SCAMP5; SCN4A; SEMA4C; SEMA6D; SEMA7A; SEPTIN3; SERPINE1; SESN2; SEZ6; SGCG; SGIP1; SGMS1; SGMS2; SH2B3; SH3BP1; SHOX2.
TFAP4 controls expression of SIN3A; SIX5; SKIDA1; SLC12A8; SLC22A17; SLC25A24; SLC25A35; SLC26A10P; SLC26A9; SLC39A2; SLC48A1; SLC7A8; SLC8A3; SMAD7; SMARCA1; SMARCA2; SMPX; SNAP25; SNCA; SORBS1; SOST; SOX11; SOX12; SOX15; SOX2.
TFAP4 controls expression of SPATS1; SPCS1; SPG21; SPOCK2; SPOP; SPRY4; SPTBN1; SRGAP1; SRRM3; SSBP2; STAC3; STARD10; STARD13; STAT3; STIM1; STIMATE; STOML2; STX17; SULT2B1; SUMO2; SUV39H2; SVIL; SYNC; SYNRG; SYT6.
TFAP4 controls expression of SYTL1; SYTL2; SYVN1; TAFAZZIN; TCF7; TGFB3; TGFBR2; TGIF1; THPO; TIMM10B; TLE3; TLNRD1; TLR7; TMEM100; TMEM109; TMEM125; TMEM178A; TMEM182; TMEM184A; TMEM255A; TMEM62; TMF1; TMOD3; TMOD4; TMT1B.
TFAP4 controls expression of TNFRSF19; TNFSF4; TNNC2; TNNI2; TNNT2; TNRC6C; TOMM5; TONSL; TP53BP1; TP53INP2; TPM3; TPPP3; TRAF4; TRAM1; TRAPPC11; TRAPPC3; TRIM46; TRIM62; TRIM8; TRIT1; TRPC4; TRPM7; TRPV1; TSC22D2; TSEN54.
TFAP4 controls expression of TSPAN32; TTC9C; TUBA1C; TUBA4A; TUBA4B; TUBB2B; TUBB4A; TXNDC12; TYRO3; UBALD2; UBE2D3; UBE2H; UBE2K; UBTF; UCP3; UNC13B; USF1; USO1; USP2; USP54; VAMP3; VAT1; VEGFA; VEZF1; VGF.
TFAP4 controls expression of VPS45; VWA5A; WBP1L; WDR81; WDTC1; WNT10A; WNT10B; WNT2B; WNT4; WNT6; WNT9A; XCL2; XPNPEP1; YPEL5; YTHDF2; YWHAZ; ZBTB18; ZBTB47; ZEB1; ZFAND3; ZMAT3; ZMIZ1; ZMYM4; ZMYND8; ZNF385A.
TFAP4 controls expression of ZNF593; ZNF646; ZNF668; ZNF710; ZRANB1; ZSWIM8.
TFAP4 has its expression controlled by AHR; ARNT; DDIT3; E2F1; E2F4; EGR2; EGR4; FOXA1; FOXA2; FOXC1; FOXF2; FOXJ1; FOXN1; FOXO1; FOXO3; FOXO4; GTF2A1; GTF2A2; GTF3A; HOXA9; LEF1; MAX; MAZ; MEIS1; MYC.
TFAP4 has its expression controlled by MYOD1; NFE2L2; NHLH1; PAX4; POU2F1; RB1; REPIN1; SP1; SPI1; SREBF1; SRY; STAT4; TAL1; TCF12; TCF3; TCF4; TFAP2A; TFDP1; TFDP2; VDR; YY1; ZBTB14; ZBTB18.